GO term: negative regulation of sebum secreting cell proliferation
Species: Mus musculus
Database: Gene Ontology annotations
Description: Any process that stops, prevents or reduces the frequency, rate or extent of sebum secreting cell proliferation.
Identifier: GO:1904003
Synonyms: down regulation of sebum secreting cell proliferation; down-regulation of sebum secreting cell proliferation; downregulation of sebum secreting cell proliferation
Parent terms: is a negative regulation of epithelial cell proliferation; is a regulation of sebum secreting cell proliferation
Regulates: negatively regulates sebum secreting cell proliferation
Aspect: biological process
Evidence codes: IEA electronic annotation; ISO sequence orthology

Genes annotated directly (1):
- Gata6 (GATA binding protein 6): involved in, IEA; ISO
